Gene set: hepatic fibrosis
Species: Homo sapiens
Database: Harmonizome dataset HPO Gene-Disease Associations
Description: The presence of fibrosis of the liver tissue. (Human Phenotype Ontology, HP_0001395)
Link: http://compbio.charite.de/hpoweb/showterm?id=HP:0001395
Set type: phenotype
Association: gene-phenotype associations by mapping disease genes to disease phenotypes
Measurement: association by data aggregation

Genes (69):
ABCB4 AGL ANKS6 AP1S1 ARHGAP31 ARL6 ASL B9D1 B9D2 BBS1 BBS10 BBS12 BBS2 BBS4 BBS5 BBS7 BBS9 CC2D2A CEP164 CEP290 CYP7B1 DGUOK DOCK6 DOLK DYNC2H1
DYNC2I1 DYNC2I2 EOGT GPD1 HAMP HJV IFT122 IFT140 IFT172 IFT27 IFT80 INPP5E INSR INVS IQCB1 LIPA LZTFL1 MKKS MKS1 MPI NEK1 NEK8 NOP10 NOTCH1 NPHP1
NPHP3 NPHP4 OFD1 PKHD1 PMM2 RBPJ RPGRIP1 RPGRIP1L SDCCAG8 SKIC3 SLC40A1 TCTN2 TMEM216 TMEM231 TMEM67 TRIM32 TTC8 WDPCP WDR35
